retrograde trans-synaptic signaling by nitric oxide (GO:0098924)
Homo sapiens, miEAA, GO Annotations indirect mature

microRNAs (17):
hsa-miR-143-3p, hsa-miR-146a-5p, hsa-miR-147a, hsa-miR-3622a-5p, hsa-miR-3911, hsa-miR-4269, hsa-miR-4708-5p, hsa-miR-4710, hsa-miR-4770, hsa-miR-574-5p, hsa-miR-6088, hsa-miR-644a, hsa-miR-6715b-5p, hsa-miR-6768-5p, hsa-miR-6867-5p, hsa-miR-7855-5p, hsa-miR-8485
